abnormal sacral vertebrae morphology
Mus musculus (genes given as human orthologs), Harmonizome dataset MPO Gene-Phenotype Associations

any structural anomaly of any or all of the bony segments of the spine located posterior to the lumbar vertebrae and anterior to the caudal vertebrae (Mammalian Phenotype Ontology, MP_0003050)

Link: http://www.informatics.jax.org/searches/Phat.cgi?id=MP:0003050
Set type: phenotype
Association: gene-phenotype associations from phenotyping studies of knockout mice
Measurement: association by various assays depending on phenotype

Genes (52):
- ACVR2B (activin A receptor type 2B)
- ASXL1 (ASXL transcriptional regulator 1)
- ASXL2 (ASXL transcriptional regulator 2)
- AXIN1 (axin 1)
- BMAL1 (basic helix-loop-helix ARNT like 1)
- BMP7 (bone morphogenetic protein 7)
- BRDT (bromodomain testis associated)
- CBX5 (chromobox 5)
- CHUK (component of inhibitor of nuclear factor kappa B kinase complex)
- CPAP (centrosome assembly and centriole elongation protein)
- DACT1 (dishevelled binding antagonist of beta catenin 1)
- DMRT2 (doublesex and mab-3 related transcription factor 2)
- DSCC1 (DNA replication and sister chromatid cohesion 1)
- DUSP4 (dual specificity phosphatase 4)
- EFNA1 (ephrin A1)
- ESCO1 (establishment of sister chromatid cohesion N-acetyltransferase 1)
- FGFR1 (fibroblast growth factor receptor 1)
- GDF11 (growth differentiation factor 11)
- GLI3 (GLI family zinc finger 3)
- HES7 (hes family bHLH transcription factor 7)
- HOXA10 (homeobox A10)
- HOXA11 (homeobox A11)
- HOXC8 (homeobox C8)
- HOXD10 (homeobox D10)
- HOXD11 (homeobox D11)
- HOXD13 (homeobox D13)
- HOXD9 (homeobox D9)
- JMJD1C (jumonji domain containing 1C)
- KMT2A (lysine methyltransferase 2A)
- LFNG (LFNG O-fucosylpeptide 3-beta-N-acetylglucosaminyltransferase)
- LRP6 (LDL receptor related protein 6)
- MESP2 (mesoderm posterior bHLH transcription factor 2)
- MTA1 (metastasis associated 1)
- MYSM1 (Myb like, SWIRM and MPN domains 1)
- NACC1 (nucleus accumbens associated 1)
- NDRG2 (NDRG family member 2)
- NPR3 (natriuretic peptide receptor 3)
- NRARP (NOTCH regulated ankyrin repeat protein)
- PCGF2 (polycomb group ring finger 2)
- PCSK5 (proprotein convertase subtilisin/kexin type 5)
- PSEN1 (presenilin 1)
- ROR2 (ROR family WNT receptor 2)
- RPL38 (ribosomal protein L38)
- SLC44A5 (solute carrier family 44 member 5)
- SP8 (Sp8 transcription factor)
- SPNS2 (SPNS lysolipid transporter 2, sphingosine-1-phosphate)
- SULF2 (sulfatase 2)
- TACC3 (transforming acidic coiled-coil containing protein 3)
- TM9SF4 (transmembrane 9 superfamily member 4)
- UBA2 (ubiquitin like modifier activating enzyme 2)
- WNT3A (Wnt family member 3A)
- ZBTB16 (zinc finger and BTB domain containing 16)
